GO term: analia development
Species: Drosophila melanogaster
Database: Gene Ontology annotations
Description: The process whose specific outcome is the progression of the analia over time, from its formation to the mature structure. The analia is the posterior-most vertral appendage that develops from the genital disc. An example of this process is analia development in Drosophila melanogaster.
Identifier: GO:0007487
Parent terms: is a animal gross anatomical part developmental process; part of genital disc development
Child terms with annotated genes: male analia development (2); female analia development (2)
Aspect: biological process
Evidence codes: TAS traceable author statement

Genes annotated directly (4):
- cad (caudal): involved in, TAS PMID:11494318
- hh (hedgehog): involved in, TAS PMID:11494318
- Dll (Distal-less): involved in, TAS PMID:11494318
- en (engrailed): involved in, TAS PMID:11494318

Further genes annotated to more specific terms (2):
- dsx (doublesex)
- ken (ken and barbie)
